Organism: Homo sapiens
Source: ChEA3 tissue library, muscle
Content: genes co-expressed with the factor in samples of this tissue

Co-expressed genes (300):
ZNF383, ACSL6, ABCC9, RPS6KL1, ZNF774, TTC7B, PXMP4, SLC24A4, ZNF19, RPS6KA5, NFX1, CATSPER2, CAPS2, C2orf92, MAPKAPK5, TAF8, MTO1, RP11-286N22.8, DMAC2L, ZNF7, HYKK, ZNF445, AKR1B15, ZNF891, LAIR1,
TMEM182, BCAS3, ZNF793, RP11-568K15.1, TCF23, ZNF506, FGGY, MACROD2, NKAP, GADL1, SCIMP, HINFP, ZNF549, DHODH, SLC35E3, POLR1HASP, TMEM192, GABPB2, FRRS1L, RASGRP3, SSTR2, SIGLEC10, SLC25A45, ZNF844, FAM47E,
CASP10, MCF2L2, FUT1, ZNF554, BCLAF3, GOLGA8R, SLC25A16, CATSPERB, CMSS1, ZBTB25, SPN, ZNF429, RP11-9J18.1, MED9, USHBP1, STARD8, CCDC180, ZNF527, CTD-2554C21.2, NWD1, ATP1A4, TPD52L1, RP11-111M22.2, AC024560.3, ABRAXAS1,
HCAR1, RP11-231P20.2, ZNF713, KIR3DX1, ZNF273, BX004987.1, KALRN, LILRA2, FAM221A, P2RX5-TAX1BP3, RP1-76C18.1, SPRYD4, RNF125, HECW1, B3GALT1, GTF2IP7, IKZF3, DET1, LRRC74B, MSANTD1, ZC3H6, UPB1, NCMAP, MCPH1, KCNB1,
ADCY2, SCART1, SMYD4, ZNF546, ZNF280D, SV2B, ACTR3B, ICA1L, NQO2, ZNF843, DLEU1, C15orf40, LRRTM4, PIAS2, ZNF674, KANSL1L, CA5A, EPC1, ACOT11, CHST12, EPB41L4A, RP11-307A17.2, CTCFL, ZC3H12D, DGKG,
ZNF169, SLC14A2, HOGA1, LILRB4, AMN1, RSKR, CYB5R5, DRC8, INSL6, SETMAR, ZNF493, RP11-526A4.1, PDE4DIP, LRIG2, ACSF3, GTF2IRD2, C12orf76, ZNF619, PEX26, CYP4F8, L2HGDH, SPIB, RP1L1, ABHD1, NANOG,
TUNAR, RP11-226E21.4, COL28A1, SLC16A10, TSEN2, RP11-124L9.2, ACBD7, SRGAP3, ATP9B, XPNPEP3, PARP6, CAPS, TMEM236, ZNF431, SRARP, CFAP92, FBXO48, RP11-10O17.1, GPLD1, NRDE2, NPFFR1, RDH16, KIF6, CCDC30, TPTE2P2,
TPH2, RP11-47I22.4, C5AR2, INO80C, SHPRH, MAP4K1, ELMO1, KLF8, ANKRD20A5P, CNDP1, CCDC125, SCAND2P, TOGARAM2, ZNF620, AC008072.1, RP5-1063M23.3, FGF13, ZNF529, TCEANC2, METTL21A, CEACAM22P, EFCAB3, RPAP2, SLC26A8, MTARC1,
ADAMTSL3, TRIM72, LY9, ASPA, GPR155, ZNF44, ZNF26, SLFN12L, SLC44A3-AS1, RIC3, RP11-455G16.1, RP11-1016B18.1, OR7D2, RASEF, LAT2, CYP3A5, C4BPB, ERVW-1, CFLAR, LRRC57, RP11-515E23.1, KLHL6, ZBTB8B, LINC02898, SPP2,
CECR7, CATSPERG, NOPCHAP1, HELB, RP11-386I23.1, SCAI, PIGL, OLA1P3, SLC27A5, MEIOC, IGSF6, PSMG4, OPA3, ANKLE1, CTB-134H23.3, FAM228B, SLC28A2, C12orf60, MPV17L, COX18, ITK, HTRA4, DRC3, SACK1F, ZNF519,
MROH7, HYPK, CDKL5, GSTO2, GTF2IRD2B, SHE, WHAMMP3, RP11-1023L17.1, FRK, DPH6, HERC2P9, RP5-1000K24.2, ZNF101, PDE6A, PLEKHD1, TCEANC, SMIM31, KLRK1, ARSG, MRPS17P1, DPY19L2P2, METTL2B, CFAP74, C2orf81, HSD17B2,
SCG3, TSPAN10, MTPAP, ZNF382, ZNF200, RP11-74M13.4, ASRGL1, ZNF717, GFI1B, ZNF347, PEX1, MRPS5, RP11-551L14.4, RP11-169L17.3, ZNF670-ZNF695, PKD1L2, FAM241A, SZT2, RILPL1, MYO15A, CDC20B, PPP5D1P, LIMD1, RP11-58E21.1, HLA-L

Transcription factor: ZNF385C (zinc finger protein 385C)
